Organism: Homo sapiens
Source: Comparative Toxicogenomics Database

Marker or mechanism genes (4):
- ACE (angiotensin I converting enzyme): PMID 12359135
- CHIT1 (chitinase 1): PMID 17464953
- SNCA (synuclein alpha): PMID 19576930
- GBA1 (glucosylceramidase beta 1): PMID 10757640, 12359135, 21250698, 21370884, 26027833

Disease: Gaucher Disease
Identifier: MESH:D005776
